Organism: Rattus norvegicus
Source: Alliance of Genome Resources disease annotations
Evidence codes: IEP expression pattern

Associated genes (1):
- Foxp1 (forkhead box P1): marker, IEP PMID:21698235

Disease: trichostrongyloidiasis
A parasitic helminthiasis infectious disease that involves parasitic infection of animals and humans by nematodes of the superfamily Trichostrongyloidea.
Identifier: DOID:1255
Synonyms: trichostrongyloidiases
Parent terms: is a parasitic helminthiasis infectious disease; is a Strongylida Infections
